Organism: Mus musculus
Source: Enrichr library Allen Brain Atlas
Set type: genes expressed above or below the brain average in a brain structure
Resource: http://www.brain-map.org/

Up-regulated or higher (301):
Actn1, Chmp3, Med20, Nfatc2, Sh3rf2, Neto1, Rragd, Vsig10l, Txndc16, Chmp1b, Cnga1, Cdo1, Tab3, Trim59, Galnt13, Rps6ka4, Baiap2, Mb, Ppp1r2, Gsg1l, Spock3, Dtwd2, Osbpl8, Kctd12, Kif18b,
Calb1, Itgb1bp1, Zswim5, Cd4, Ppp2r5d, Dzip1l, S100pbp, Ippk, C1ORF192, Mki67, Gucy1a1, Slc7a6, Gpr6, C20ORF27, Col6a1, Ca12, Trim72, Traip, Chrng, Kcnab1, LOC101929469, S100a6, Clca2, Prkar2b, Pdpk1,
Thbs3, Med16, Lmo2, Tigd3, Trpc4, Ccna2, Rgs2, Itgav, Rbm27, Dgkb, Bcl11b, Slc35d3, MGC50722, Ptpn5, Grhpr, Hirip3, Tyro3, Gpc3, Zdbf2, Kctd11, S1pr1, Speg, Tifa, Rps6ka2, Man1a,
Arhgef9, S1pr3, Cacna1h, Cfap100, Utrn, Erlin1, KIAA1211L, Tac2, Selenbp1, Pdyn, Plcl2, Gpr83, Crabp1, Plk2, Itga5, Sgcz, Zswim6, Bhlhb9, Tprg1, Map2k1, Rasgef1b, Mn1, Xpa, Cntnap2, Mrtfa,
Hnrnph3, Sowaha, C11ORF52, Rrm2, Tmtc4, Slc1a3, Hydin, Sox2, Nup93, Lsm11, Klhl7, Cdk4, Cntnap3, Phka1, Tafa3, Syt6, St8sia3, Dlx6, Slc25a27, Tacr1, Sertad4, Bbs2, Pou3f4, Drd2, Rps6ka5,
Lrp1b, Strn, Zfp287, Drd1, Dock10, Chrm4, Ryr1, Cacng4, Fam171a1, Sesn3, Reln, Dgkh, Lrrc46, Ca11, Tesc, Ccnl1, Ppp3ca, Flrt3, Opn4, Cpsf3, Meis2, Arhgap10, Hoxb8, Grm3, Zfp667,
Hpca, Sox8, Gnal, Pabpc4l, Srsf7, Ptchd3, Sh2d5, Zfp462, Itpr1, Prkch, Trerf1, Cdc42ep3, Sox4, Gabra4, Rem2, Smad4, C3ORF70, Spg21, Msrb3, Inf2, Vax1, Peg10, Slc45a2, Or8i2, Shank3,
Fam110b, Ppp1r1b, Pde1c, Ccnd2, Tmod1, Chrna10, Serpine2, Arpp19, Apobec4, Clcf1, Gnai2, C6ORF201, Egr3, Nr2e1, Zdhhc7, C1ORF234, Gabrd, Gpr88, Spata13, Pcdhga10, Tcerg1l, C2cd2l, Ap1ar, Ergic2, Zc3h12d,
Nlrp9b, Lca5l, Penk, Dgat2, Kcnq5, Lingo3, Ric8b, Rap2b, Rptn, Srrt, Scn5a, Lama3, Tmem131l, Stk26, Sorbs1, Tpst1, Kcna4, Kcna5, Msx2, Pde7b, Rcn1, Slfn5, Synpr, Grm7, Rarres2,
Tdrd6, Spata18, Ca13, Gprin3, Ascl1, Zbtb20, Pim1, Pde10a, Glce, Rgs20, Rarb, Fyb2, Rgs9bp, Cpne5, Kcnj2, Wfs1, Atxn1, Smpd3, Ripor2, Adora2a, Smarcd1, Wnt2, Npy2r, Rasd2, Or10v1,
B3gnt2, Serpina9, Mettl9, Tent2, Adcy5, Peli1, Crhr2, Crybg3, Ppp2r2a, Pcdhga9, C11ORF96, Leng8, Atxn7l2, Cbr3, Tomm70a, Lca5, Cnst, Gnb4, Kdm3a, Cebpd, Enkur, Dpy19l3, Ppp1r9a, Antxr1, Ivns1abp,
Rgs9, Chrna2, Cdhr3, Cacna2d3, RNASET2, Acy1, Pik3c2b, Ezr, Sun2, Ecel1, Ttc21a, Gng7, Plekha4, Crym, Oprk1, Cacng3, Ngb, Kcnip2, Otulinl, Htr1b, Sec31b, Pram1, Tbc1d8, Dynlrb2, Ttyh1,
Grik2

Down-regulated or lower (300):
Abhd8, Abra, Acaca, Acad11, Ccr9, Acrv1, Adamts19, Adamtsl2, Adcy8, Adss1, Aimp2, Akr7a5, Alg1, Ankrd13d, Ankrd34c, Ankrd9, Dao, Ap3m1, Apba1, Arhgdig, Arhgef1, Arhgef37, Arl5a, Asb6, Asf1a,
Atl3, Atm, B3gat3, B4galt5, Baiap2l1, Bckdk, Bid, Btbd3, C11ORF49, C14ORF37, C19ORF24, C1QTNF9B, C2cd4a, Castor1, Ccdc136, Ccnj, Ccr8, Cd34, Cds2, Cdyl2, Cfap68, Cldn10, Cldnd1, Cln3, Clybl,
Cnr2, Col5a3, Comtd1, Copa, Coq6, Cpxcr1, Csdc2, Csnk1g3, Csnk2b, Ctdp1, Cwf19l2, Cxcl16, Cxcl3, Ddx25, Ddx59, Dgkq, Dnaja1, Dnase1l1, Dock11, Efcab7, Eif1ax, Eif4a3, Eloc, Ergic1, Exog,
Exosc4, Fabp5, Fdft1, Fgf5, Fggy, Fhod3, Fkbp3, Fktn, Flt3, Fmo4, Fndc5, Frmpd1, Fth1, Galnt1, Gas1, Gask1a, Gemin4, Gja8, Gjb6, Glb1, Gle1, Gnas, Gns, Gon4l, Gpr137,
Gpr18, Gpx2, Hapln4, Haus8, Hax1, Hdhd2, Hectd2, Hecw1, Hnf4g, Hspb3, Hyal2, Ifit1, Impa2, Ina, Ints8, Irf9, Itga7, Katnb1, Kcne4, Kcnu1, Klc2, Krt27, L2hgdh, Laptm4a, Lifr,
Lmbr1l, Lmna, Loxl1, Lpar5, Ly6g5c, Lynx1, Map2k2, Marchf1, Marchf2, Mark4, Mast1, Mastl, Mcm9, Mef2b, Mfsd6, Mif, Mmaa, Mmp27, Mpl, Mpp4, Mrpl35, Mrpl43, Mrps2, Mrps22, Mrps34,
Mrps35, Mtfp1, Naa20, Nckipsd, Ndufb5, Nectin1, Nfkbie, Nipbl, Nlrp5, Myc, Nop53, Nr1i3, Nr4a2, Nrbp1, Nrn1, Nsdhl, Ntng2, Nup54, Nxt2, Nynrin, Oasl2, Olfm1, Optn, Or13d1, Or1j1,
Or52l1, Osbpl6, P4ha2, Paics, Pak4, Pakap, Pars2, Patz1, Pdhx, Pdk3, Pdss1, Pepd, Pfdn4, Phyh, Pigx, Pip4p2, Pip5kl1, Plin5, Pnliprp2, Pnpla2, Pnpo, Polr3k, Pomp, Ppm1a, Ppm1g,
Prdm5, Prelid3b, Prkaa2, Prkab1, Prmt7, Proc, Psme3, Rab11fip5, Rabep2, Rb1cc1, Rbm41, Rfxank, Rgsl1, Rhoc, Rhoj, Rims1, Ripor3, Rnf115, Rnf185, Rnf41, Rnps1, Rpa1, Rpp40, Rpusd3, Rtn4ip1,
Rusc2, Rxylt1, Sack1h, Scand1, Scrn2, Sec24b, Sfn, Sh3gl2, Shox2, Siglece, Sirt3, Slbp, Slc20a1, Slc38a12, Slc5a1, Smg6, Smyd4, Snap91, Snrnp25, Snx11, Spata20, Spopl, St3gal3, St8sia5, Stat1,
Stbd1, Stk3, Stxbp1, Syt13, Szt2, Tars1, Tas1r2, Tbck, Thap1, Tm6sf1, Tmco1, Tmem128, Tmem150c, Tmem208, Tmem9b, Tnfrsf21, Trabd, Traf3ip3, Traf5, Trmt112, Tsc22d4, Ttc4, Ttll12, Ttll5, Ubxn2a,
Uchl5, Umodl1, Unc13d, UQCRHL, Usp16, Usp36, Usp8, Vsnl1, Wiz, Wwox, Zbp1, Zbtb4, Zbtb41, Zcchc2, Zdhhc5, Zfp382, Zfp42, Zfp622, Zfp639, Zfp69, Zfyve19, Zg16, ZNF175, Znhit6, Zup1

Gene list: Bed nuclei of the stria terminalis, anterior division, oval nucleus
